P-type potassium:proton transporter activity
Gallus gallus, Gene Ontology annotations

Enables the transfer of a solute or solutes from one side of a membrane to the other according to the reaction: ATP + H2O + H+(in) + K+(out) = ADP + phosphate + H+(out) + K+(in).

Identifier: GO:0008900
Synonyms: hydrogen/potassium-exchanging ATPase activity; hydrogen:potassium exchanging ATPase activity; hydrogen:potassium-exchanging ATPase activity
Parent terms: is a P-type proton-exporting transporter activity; is a P-type potassium transmembrane transporter activity
Aspect: molecular function
Evidence codes: IEA electronic annotation

Genes annotated directly (1):
- ATP12A (ATPase H+/K+ transporting non-gastric alpha2 subunit): enables, IEA
